# occipital encephalocele

Organism: Homo sapiens
Source: Harmonizome dataset HPO Gene-Disease Associations
Set type: phenotype
Association: gene-phenotype associations by mapping disease genes to disease phenotypes
Measurement: association by data aggregation

A type of encephalocele (that is, a a protrusion of part of the cranial contents including brain tissue through a congenital opening in the cranium, typically covered with skin or mucous membrane) in the occipital region of the skull. Occipital encephalocele presents as a midline swelling over the occipital bone. It is usually covered with normal full-thickness scalp. (Human Phenotype Ontology, HP_0002085)

Genes (13):
- B9D1 (B9 domain containing 1)
- B9D2 (B9 domain containing 2)
- CC2D2A (coiled-coil and C2 domain containing 2A)
- COL18A1 (collagen type XVIII alpha 1 chain)
- CSPP1 (centrosome and spindle pole associated protein 1)
- CYP26B1 (cytochrome P450 family 26 subfamily B member 1)
- HOXD13 (homeobox D13)
- LAMB1 (laminin subunit beta 1)
- MKS1 (MKS transition zone complex subunit 1)
- POMT1 (protein O-mannosyltransferase 1)
- RPGRIP1L (RPGRIP1 like)
- TMEM231 (transmembrane protein 231)
- TMEM67 (transmembrane protein 67)

Link: http://compbio.charite.de/hpoweb/showterm?id=HP:0002085
